Organism: Homo sapiens
Source: ChEA3 tissue library, muscle
Content: genes co-expressed with the factor in samples of this tissue

Co-expressed genes (300):
RNF39, AC012314.19, APC2, SARM1, SLC46A2, CCDC78, SNX30, ITGA5, ACOX3, TEKTIP1, MYO9B, NTN3, CTDP1, GARIN1B, RPE65, NPAS4, PDXK, SLC38A10, ADAM19, DGKQ, CPD, TRAV8-1, TLN1, SLC26A1, FBXO41,
SPATA2L, GOLGA3, FLNA, TLR7, NOTCH2, HMGXB3, KIF7, KRT9, GJA8, ZNF8-ERVK3-1, SURF4, CTD-2008P7.6, EMC1, SLC23A2, ARHGEF18, PACSIN2, ZNF746, CPLANE2, PCNX3, PIEZO1, IFT140, KLHL36, RHBDL1, TPGS1, GALNT6,
OPTC, ZNF324, DNAJC5, PFKL, RP11-57B24.1, TMPPE, MYO10, OSBPL5, SEMA4F, ZNF837, COPA, LEMD2, PXDN, PLXNA3, CDC42BPB, CLSTN1, FKBP10, VPS18, POLH, GALNS, MEGF8, TRIM11, LMF1, LTBP1, ERLN,
PLOD1, RTL3, DDOST, MFSD12, SKIC2, SERPINH1, FJX1, ACP4, P3H3, TRAF3, CTTN, C1orf159, AEN, ANKRD30BL, HS3ST3A1, LRPAP1, MARK2P9, P3H1, FP325331.1, MTCL3, PEDS1, GLB1, GPSM1, DZIP1L, U51561.1,
ALG12, CHPF2, GNG13, ACTL10, CLIP2, RXFP4, CCDC102A, RAB31, MTCH1, PLOD3, EGR4, PLXNB2, UGGT1, ATRN, EXT2, LPCAT1, TAOK2, MPP2, LAMB2, NEU1, SCAP, P4HB, QPCTL, MANBA, CHSY3,
AC109631.1, HHIPL1, SPRING1, GAK, ZSWIM4, APBA2, GALK1, LMAN2, LRRC41, GMPPB, PRR25, FASN, TXLNA, MROH1, MBTPS1, JAKMIP1, SLC25A1, CEP170B, ITGB5, IMPDH1, FOXO3B, ENPP7P12, GPR161, USP35, CYFIP1,
ARHGEF10, EIF2AK4, LCN1P2, LRP11, RP5-837M10.1, B3GNT9, NCS1, XPO6, CD276, H2BC20P, URB1, TMEM181, NACC2, GNS, SCARF2, HS1BP3, GANAB, AP3D1, SEC23A, MEIS3, SHB, FDXR, CARD9, BCR, SLC2A6,
GLG1, SLC9D1, SND1, RNF215, COPG1, MED22, XYLT2, AMOTL2, ATP8B2, MAN1B1, CERK, CHPF, MEIS3P1, MYO1E, PDIA4, APMAP, TSSK5P, KCTD17, CNTNAP1, APLP2, DCDC2B, PTPRJ, TBC1D16, RP11-317B17.4, BMAL2,
MOGS, AHNAK2, LRP1, CLPTM1L, YIPF2, KIRREL1, POFUT2, KIF3B, RP11-166N6.1, ALDH18A1, USP22, DENND5A, NACC1, PHRF1, TNFRSF10B, P3H4, VAV2, ANTXR2, DNAJC14, CAPN10, MRC2, CSMD2, SLC2A13, DBNL, SBF1,
TMEM234, ATP6V1A, HDLBP, CTC-281F24.5, RRBP1, ACLY, FAAP100, RP11-494K3.2, PYCR3, DZIP1, COL7A1, CABIN1, POFUT1, CDC50A, MFHAS1, CKAP4, TMEM121, FBN1, LRRC45, CYP2D8P, RP11-253M7.3, RP11-977G19.10, HAGHL, RP11-262H14.5, ZNF497,
P4HA2, LRRC8A, CEP164, PDK3, DLG3, OS9, SLC37A3, RBM15B, IL20, THEM7P, AMPD2, SP8, AKT1, CEP295NL, COLGALT1, TTPAL, LAMC1, CTBP2P8, ABCC10, GOLGA8EP, ATAD3B, ARFGAP1, SAPCD2P3, LDLR, DCTN1,
KCNG1, PTPN9, CNN2, RP11-331F4.4, LOXL3, IGF2R, CAVIN1, NRIP3, MYDGF, RPN1, TBC1D9, GALNT2, TCAF1P1, RP11-1348G14.6, CCN1, RAP2B, ABCA2, IL19, ADAMTS12, EME2, ZNF804A, CAPN15, PIGG, NXPE2, SBNO2

Transcription factor: BARHL1 (BarH like homeobox 1)
